Organism: Mus musculus
Source: TFLink, small- and large-scale evidence

Targets (1182):
1700056E22Rik, 2310022A10Rik, 4933406P04Rik, Aagab, Aars1, Abca7, Abcc5, Abhd10, Abhd16a, Abl1, Ablim1, Abraxas1, Acadsb, Acap3, Acbd3, Acsl3, Actg1, Actn4, Actr3, Adam19, Adam32, Adamtsl4, Adat1, Adgrg6, Adnp,
Adpgk, Adrm1, Aebp2, Afdn, Aff4, Afmid, Aftph, Agbl3, Agbl5, Ago4, Agpat2, Ahdc1, AI606181, Aida, Ajuba, Akap8l, Akirin1, Akr1b7, Akt2, Aldh4a1, Aldoa, Alkbh1, Aloxe3, Amdhd2, Amotl2,
Anapc5, Ankfy1, Ankmy2, Ankrd13a, Ankrd17, Ankrd39, Ankrd60, Anln, Antkmt, Anxa2, Anxa3, Ap1b1, Ap1g1, Ap2b1, Ap2m1, Ap3m1, Ap3s1, Ap5z1, Apbb2, Apex1, Apol8, Appl2, Arf4, Arfgap2, Arfgef1,
Arhgap23, Arhgap28, Arhgef2, Arhgef40, Arid5a, Arih1, Arl6ip6, Arpc4, Arrdc3, Asah1, Asb3, Ash1l, Asmt, Atf5, Atg101, Atg12, Atg16l1, Atg16l2, Atg7, Atosb, Atp13a3, Atp2a1, Atp2a2, Atp5mg, Atp5pd,
Atp6v0c, Atp6v0e, Atp6v1f, Atpsckmt, Atrip, Atrnl1, Avil, B3galt4, B3gnt4, B3gnt5, Bbc3, Bbs10, BC051019, Bcar3, Bccip, Bcl2l12, Bcl6, Bcl9l, Bclaf1, Bdp1, Becn1, Bmi1, Brat1, Brd2, Brd7,
Btf3l4, Bud13, Bzw1, Bzw2, Ca3, Cacna1s, Cacnb1, Cacnb3, Calm1, Calm2, Calm3, Calu, Camk2d, Cap1, Capn10, Capn15, Capzb, Casc3, Caskin2, Casz1, Cbx5, Cby1, Ccdc138, Ccdc141, Ccdc57,
Ccdc85c, Ccdc88a, Ccdc97, Ccl25, Ccnb2, Ccng2, Ccni, Ccnl1, Ccnt1, Ccser2, Cct5, Cct8, Cd164, Cd164l2, Cd68, Cd81, Cdan1, Cdc40, Cdc50a, Cdca7l, Cdca8, Cdh13, Cdh24, Cdipt, Cdiptos,
Cdk13, Cdk16, Cdk5rap1, Cdkl2, Cdt1, Celf1, Celf2, Cenpn, Cenpp, Cenpu, Cep104, Cep170, Cep295, Cep44, Cep95, Cers1, Cers2, Cfap298, Cfap69, Cfap77, Cfb, Cflar, Chchd2, Chd2, Chd3,
Chd8, Chek1, Chka, Chmp3, Chn1, Chrd, Cimip2a, Cimip2b, Cisd2, Ciz1, Clcc1, Cldn15, Cldn22, Cldn7, Clhc1, Clk1, Cln8, Cltc, Cmc2, Cmtr1, Cnbd2, Cnih2, Cnn3, Cnnm3, Cnot6,
Cnot6l, Col13a1, Col1a2, Col20a1, Col3a1, Colgalt1, Cops4, Cops5, Cops7b, Coq3, Coq5, Coq8a, Coq8b, Coro7, Cox18, Cp, Cpsf1, Cpsf2, Cpt1c, Crabp2, Cracr2b, Cript, Crk, Crybb3, Crygs,
Csnk1d, Cspp1, Cstf3, Ctnna3, Ctnnal1, Ctnnd1, Ctsk, Cul2, Cul4a, Cul9, Cwc27, Cyb5r3, Cyren, Cyth1, Dap3, Dapk3, Dazap1, Dcaf10, Dcaf11, Dcaf8, Ddx23, Ddx25, Ddx54, Ddx59, Des,
Desi2, Dffb, Dgat1, Dgat2, Dgkd, Dgkz, Dhx30, Diablo, Diaph1, Dlg1, Dnah10, Dnai7, Dnaja2, Dnajb14, Dnajb4, Dnajc13, Dnajc19, Dnajc5, Dnm1, Dnm2, Dnmt1, Donson, Dop1a, Dot1l, Dph7,
Dpp9, Dpy19l4, Drc8, Dstyk, Dusp10, Dusp16, Dusp3, Dusp5, Dut, Dync2h1, Dynll1, Dyrk2, Dysf, E2f3, Eci1, Ecpas, Edc4, Eed, Eef1d, Eftud2, Ehd1, Eif1, Eif3b, Eif4a1, Eif4a2,
Eif4a3, Eif4g1, Eif4g2, Ell, Ell3, Elmo3, Elp1, Eml1, Enah, Eno1, Eogt, Epb41l5, Ephb2, Epn1, Epo, Ercc1, Ercc3, Ereg, Erfe, Ergic1, Erlec1, Erp29, Espn, Esyt2, Etfrf1,
Etl4, Etv4, Evi2a, Evi2b, Ewsr1, Exosc3, Extl1, F11r, F830045P16Rik, Fam131a, Fam161a, Fam174c, Fam193a, Fam20b, Fam20c, Fam227a, Fam47e, Fam50a, Fam53c, Fancc, Fbxl14, Fbxl8, Fbxo11, Fbxo33, Fbxo36,
Fbxw9, Fchsd2, Fermt2, Fgf18, Fgfr3, Filip1, Fip1l1, Fitm2, Fkbp3, Flcn, Flna, Fmc1, Fn1, Fnbp1, Fndc3a, Fosl2, Foxj3, Foxk2, Frat1, Frat2, Frg2f1, Frmd4a, Fryl, Fscn1, Ftl1,
Ftsj3, Fus, Gabpa, Gabpb1, Galnt10, Gas2l1, Gatb, Gbf1, Gcn1, Gdf1, Get3, Get4, Gfpt1, Ggnbp2, Gipc1, Glmp, Gm10135, Gm10306, Gm10337, Gm11175, Gm17617, Gm20721, Gm21974, Gm21992, Gm28539,
Gm42957, Gm4924, Gm9925, Gm9958, Gmeb2, Gmpr, Gnas, Gnb2, Gnpat, Golga1, Gpc1, Gpr151, Gpr153, Gprc5c, Gps2, Gpx1, Gpx4, Gramd1a, Gramd2a, Greb1l, Gsto2, Gtf2a2, Gtpbp2, H2ac11, H2ac13,
H2ac15, H2ac22, H2ac23, H2ac4, H2ac6, H2ac7, H2ac8, H2ax, H2bc18, H2bc4, H2bc7, H3c1, H3c2, H4c1, Hadha, Hap1, Haspin, Hdac1, Hells, Helz, Herpud1, Hes6, Hist1h2ap, Hivep2, Hmgb1,
Hmgb3, Hmgn1, Hmox1, Hnrnpf, Hnrnpk, Hnrnpl, Hnrnpm, Hrob, Hsbp1, Hsd11b2, Hsd17b7, Hsd17b8, Hsp90aa1, Hspa5, Hspa8, Htra4, Hyal2, Hyal3, Idh3g, Iffo1, Ift81, Ighmbp2, Igsf3, Ikzf5, Il4i1,
Impdh2, Inava, Ing1, Ino80b, Ino80e, Ipo13, Iqch, Irf5, Ist1, Isy1, Josd2, Jpt2, Jup, Kalrn, Kank3, Kansl2, Kansl3, Kcnab2, Kcnj13, Kctd10, Kctd2, Kctd5, Kdm3a, Kdm4a, Kif1b,
Kif2a, Kif5b, Kifbp, Klc1, Klc2, Klc3, Klf3, Klf4, Klf7, Klhl40, Kmt2a, Kmt2d, Kmt2e, Kmt5b, Kntc1, Kpna2, Kpnb1, Krtcap3, Ktn1, Lama5, Lamtor3, Lat2, Ldlrad2, Leap2, Leng8,
Lias, Limk2, Lims1, Lmln, Lmna, Lnpk, Lpcat3, Lpp, Lrfn4, Lrp1, Lrp6, Lrpprc, Lrrc27, Lrrc41, Lrrc8b, Lsg1, Lsm14a, Luzp1, Ly6g5b, Lypd6, Lyrm9, Lzts2, Maco1, Madd, Maf,
Map2k2, Map4, Map4k4, Map7d1, Mapk4, Mapk6, Mapkbp1, Mapt, Mat2a, Matr3, Mblac1, Mcm3ap, Mcm4, Mcm7, Mdm2, Mdn1, Med16, Med24, Mef2d, Meis1, Mettl21c, Mettl23, Mettl6, Mfsd2b, Mia2,
Mib2, Mical1, Micu1, Mid1, Midn, Mllt10, Mlst8, Mnd1, Mnt, Morf4l2, Mpdu1, Mprip, Mpst, Mrnip, Mroh1, Mrpl18, Mrpl21, Mrpl39, Mrpl44, Mrpl48, Mrpl49, Mrps18a, Mrps26, Mrps27, Msh4,
Msmo1, Mterf3, Mtf2, Mtfr2, Mthfr, Mtres1, Mtss2, Musk, Mutyh, Myadm, Mybbp1a, Myh7b, Myh9, Myl12a, Mynn, Myo18a, Myod1, Myom3, Naa15, Naa20, Nab2, Nacad, Nadk, Nap1l4, Napepld,
Nat10, Nbr1, Ncam1, Nckap5l, Ncor2, Ndufaf3, Ndufb10, Ndufb2, Ndufs8, Neb, Nectin2, Nemp1, Neurl4, Nexn, Nf1, Nfe2l1, Nfic, Nfya, Nfyb, Nisch, Nit1, Nkapd1, Nmbr, Nme2, Nmral1,
Nol11, Nol7, Nol8, Nop2, Nop56, Nop58, Nphp4, Npm1, Npnt, Nprl3, Nr1d1, Nr2c2ap, Nras, Nsun4, Nuak1, Nucleolin, Nufip2, Nup214, Nxf1, Obscn, Obsl1, Ociad1, Odf2, Oga, Ogt,
Oit3, Osbpl9, Osgep, Otud4, Otud7a, Otud7b, Oxr1, P3h1, Paf1, Pafah2, Pagr1a, Paip2, Pam16, Pan3, Papola, Pard3, Parp3, Paxip1, Pbrm1, Pbxip1, Pcbd2, Pcbp1, Pcf11, Pcgf2, Pcid2,
Pcmtd2, Pdcd6, Pde7a, Pdf, Pdia2, Pdlim2, Pdlim5, Per2, Pex11b, Pfdn2, Pfdn4, Pgk1, Phf3, Phgdh, Phip, Phka2, Phlda1, Phlda3, Phldb2, Phrf1, Phtf1, Piezo1, Pih1d2, Pik3r3, Pim2,
Pip4k2b, Pitpnc1, Pkia, Pknox1, Pkp4, Plcb3, Plcd3, Plcg1, Pld3, Pld6, Plec, Plekha8, Plk4, Plpp5, Pmpcb, Pmvk, Pnkp, Pnrc2, Pold1, Poldip3, Polg, Polg2, Polr1a, Polr1g, Pomt1,
Pop5, Por, Ppdpf, Ppid, Ppm1l, Ppp1r13l, Ppp1r15a, Ppp1r8, Ppp2r3d, Ppp3ca, Ppp4r4, Ppp6r3, Pprc1, Ppt2, Pram1, Prc1, Prdx5, Preb, Prkag1, Prkci, Prkdc, Prl2c3, Prmt3, Prmt6, Proca1,
Prpf39, Prpf40a, Prr29, Prrc2b, Prrt2, Prss23, Psat1, Psd3, Psen1, Psip1, Psma3, Psmd11, Psmd12, Psme4, Ptbp1, Ptbp3, Ptcd2, Ptcd3, Pten, Ptms, Pttg1ip, Pum2, Purb, Pus3, Pusl1,
Pxk, Pxn, Pygm, Pygo2, Qrfp, Rab34, Rab40c, Rabggtb, Rad23a, Rad52, Rae1, Raly, Rapsn, Rasl10a, Rbm20, Rbm22, Rbm26, Rbm39, Rbm4, Rbm4b, Rcc1, Rcc2, Relt, Rex1bd, Rexo1,
Rfc4, Rft1, Rhbdd3, Rhof, Rita1, Rmc1, Rnaseh2c, Rnasek, Rnf123, Rnf151, Rnf167, Rnf181, Rnf225, Rnf24, Rnf44, Rnf6, Rnpep, Rpl3, Rpl34, Rpl7a, Rpl9, Rplp0, Rplp2, Rpn2, Rps11,
Rps15a, Rps17, Rps18, Rps19, Rps27a, Rps5, Rps6ka2, Rps6kb1, Rpusd3, Rrbp1, Rrm2b, Rrp7a, Rrp9, Rtel1, Rundc3a, Rusc2, Rxylt1, Ryr1, S100a16, Saal1, Sacm1l, Safb, Samd1, Sanbr, Sash1,
Scand1, Scfd1, Scly, Scmh1, Scrib, Sec31a, Sec61a2, Selenos, Selenow, Sema3d, Septin1, Septin11, Serpinb6a, Sf3b1, Sgsm3, Sh3glb1, Sharpin, Shb, Sinhcaf, Sipa1, Sirt1, Sirt7, Ska2, Skic8, Slbp,
Slc15a4, Slc16a8, Slc17a9, Slc1a4, Slc25a11, Slc25a3, Slc31a1, Slc35e2, Slc35h1, Slc38a6, Slc60a1, Slc6a18, Slc72a1, Slc75a1, Slc7a1, Slc8b1, Slc9a9, Slirp, Smad3, Smad7, Smc3, Smg8, Smim24, Smpd2, Snapc2,
Snrk, Snrnp27, Snx14, Sod2, Sorbs2, Spaca6, Spag9, Speg, Sphk1, Spink10, Spire1, Spmip10, Spred1, Spsb3, Sqstm1, Srebf1, Srek1ip1, Sri, Srp72, Srsf1, Srsf3, Srsf4, Srsf7, Srxn1, Ss18,
St6galnac2, St6galnac6, Stab1, Stac2, Stam, Stau1, Stim2, Stimate, Stk11, Stmn1, Stoml2, Stxbp5, Sugp2, Sumf2, Sun1, Susd2, Swt1, Syncrip, Synj2, Synpo2, Synpo2l, Synrg, Tacc1, Tacc2, Tada2a,
Tada3, Taf15, Tagln2, Taok2, Tapbp, Tapt1, Tardbp, Tatdn2, Tbrg4, Tbx15, Tcf3, Tcp11l2, Tecr, Tep1, Tet2, Tex14, Tfip11, Tgif1, Thbs1, Them6, Thoc6, Thsd1, Tigd3, Tigd5, Timm44,
Tlcd2, Tle3, Tmc4, Tmcc1, Tmed2, Tmed7, Tmem116, Tmem120b, Tmem126a, Tmem182, Tmem223, Tmem230, Tmem260, Tmem62, Tmem63a, Tmx3, Tnfaip2, Tnfrsf23, Tnfrsf25, Tnfsf13, Tnks2, Tnnt1, Tns1, Tob2, Toe1,
Tom1, Top1, Topbp1, Tor1a, Tor1aip1, Tor3a, Tpm1, Tpm3, Tpt1, Trabd, Tradd, Trak2, Trap1, Trim59, Trip12, Trmt1, Trmt112, Trmt2a, Trmt5, Tsc1, Tsc22d3, Tsen54, Tsg101, Tspan9, Tspyl3,
Tssc4, Tst, Tstd1, Ttc17, Ttc39d, Ttc4, Ttc41, Ttll7, Ttn, Tuba4a, Tubb2a, Tusc2, Txn1, Txndc12, U2af2, Uap1, Uba1, Ube2a, Ube2b, Ube2d3, Ube2g2, Ube2j1, Ube3b, Ubl3, Ubr4,
Ubxn6, Uchl3, Uggt2, Ulk4, Unc13d, Uqcrh, Urgcp, Uros, Usp19, Usp20, Usp24, Usp25, Usp33, Usp34, Usp35, Usp36, Usp48, Usp53, Utp3, Vamp8, Vars1, Vcpkmt, Vegfa, Vezf1, Vim,
Vkorc1, Vma21, Vps33a, Vps52, Vps72, Vta1, Wasf1, Washc1, Wasl, Wbp4, Wdfy1, Wdr5b, Wipf2, Wnk1, Wtap, Wwp1, Xpo4, Xpo6, Xrcc3, Yars1, Yars2, Ybey, Ywhab, Ywhah, Ywhaz,
Zbtb22, Zbtb37, Zbtb46, Zc3h10, Zc3h4, Zcchc14, Zcchc24, Zfand2a, Zfas1, Zfp219, Zfp229, Zfp236, Zfp282, Zfp335, Zfp382, Zfp451, Zfp513, Zfp607b, Zfp609, Zfp617, Zfp644, Zfp672, Zfp768, Zfp82, Zfp882,
Zfp948, Zfr, Znfx1, Znhit6, Zswim8, Zwilch, Zzz3

Transcription factor: Pex2 (peroxisomal biogenesis factor 2)
